Gene list: mir194
Species: Homo sapiens
Database: Harmonizome dataset GeneRIF Biological Term Annotations
Set type: biological term
Association: gene-biological term associations from literature-supported statements describing functions of genes
Measurement: association by literature curation

Genes (13):
BMP1, CDH2, CDKN1B, EP300, MIR192, MIR194-1, MIR194-2, MIR215, MIR34A, MIR9-1, SOX5, THBS1, TP53
